Organism: Mus musculus (genes given as human orthologs)
Source: Harmonizome dataset ENCODE Transcription Factor Binding Site Profiles
Set type: transcription factor binding site profile
Association: gene-transcription factor binding site profile associations by binding of transcription factor near transcription start site of gene in cell line
Measurement: transcription factor DNA-binding by ChIP-seq

Genes (2040):
CLDN15, FTO, ARPC5, ASB7, MIEF1, DRAP1, BNIP3L, PCK2, PDP1, ARL5A, MOB3C, NDUFB6, OAZ2, CCNT2, TOB1, HOXD8, TEAD3, UBE2R2, VCPIP1, LRBA, LAMTOR2, CLCN2, ARID3A, SAMD8, DOCK9,
PRPH, MTHFD1L, MAST1, ZNF407, TLE5, CSNK1E, TRNAU1AP, PTPRVP, CYB561A3, ITM2B, PIK3C2B, DDB2, HMGN1, ERO1B, CSDC2, ATXN1L, GNL3, ADAMTS3, SMAD4, ZNF358, ZNF467, JDP2, BCL7A, MARS2, RNF138,
ERV3-1, ZFR, NCF1, ZNF367, DNM1, PEX6, RNF41, CAP1, HMGN2, SDE2, ANAPC5, UBE2B, ISCU, PPFIA1, RP9, MAP1S, PGAP4, ECE1, RASSF2, RO60, IGF1R, TMEM40, NCKIPSD, PURA, NT5DC3,
ZNF580, APBA1, LTAP1, TXNRD3, STRN3, EIF4E, ANAPC10, RDX, CHST11, GAB3, TRPM5, TSC22D3, PRRC2C, MAN1C1, TMEM38A, DAZAP2, METTL8, RBBP6, TEX264, NIPAL1, VAMP5, PPDPF, ITPKB, MRPS23, TP53RK,
RFNG, TAOK3, SETD2, GPR132, CALM2, ANKRD50, USP6NL, TM2D3, LRRC75A, AKIRIN1, HEMK1, EMP3, TCF12, KLHL12, COL6A2, MRPL14, S100A14, NAA30, KSR1, SPRY4, DEPTOR, ST3GAL2, UBXN6, ERAP1, CAPZB,
RYR1, SNAPC4, MYO7A, HDLBP, PYGL, CCDC9B, IFT74, DTX4, TMEM198, TMEM151B, TAMALIN, RHOQ, FEM1B, CDKL1, RAP2A, RPS6KC1, MAGEB3, ZER1, OCRL, PFN2, MPP3, HOMER3, CERS2, RFX3, LNX2,
UBXN1, SLC30A10, RALGDS, CBX8, SMIM15, PRKAR2B, RBX1, TBC1D8B, C2CD5, PPP2CA, PPP1R8, CFAP20, PAN3, LCLAT1, CTPS2, ZNF318, NVL, LARP4B, SPTY2D1, TM9SF3, RSBN1L, PPM1A, TGM2, TUFM, RHD,
SRCIN1, ZIC5, GATC, SPATA24, RCAN1, TIMM44, MED19, NYAP1, FBXO44, UBR5, SV2A, TOP2B, BMP8A, KLC1, C1orf21, MDM2, TAF5L, ZMIZ1, LRMDA, TMEM221, PREX1, CEPT1, GOLGA7, ASIC1, CGGBP1,
RAPGEFL1, NAMPT, DLAT, PPP2R5A, CAND2, GNA15, CATSPER2, LRRC3, GAL3ST2, CREBRF, TTC38, MRTFA, CDH12, TRAK2, CSNK2A1, RRAD, SLC29A1, PCMT1, MITF, CTDSP2, UBAP2L, BET1, SIX5, KMT5B, KLF16,
PTPN7, TTLL4, TTBK2, MYBL1, KDM2B, WHR1, GNB2, CAPN2, ALKBH2, RAB22A, GDF11, PLEKHM2, MYRF, SNX19, C6orf47, CTBP2, CPNE3, PRRT1, PPTC7, UBE2H, IMMP1L, TMEM198B, MPP2, CUL7, CTDSPL2,
TSPAN32, SPAST, ALOX5AP, STXBP1, VPS28, HYAL3, ZNF106, CHD4, VIM, PUS1, THY1, TNFAIP3, SEPTIN5, COPS6, KIFC3, ZHX1, CDH24, PPP2R5B, ZNRF1, PIGC, ZNF7, NT5C1A, N4BP2L1, FRS2, FBP2,
TAF9, PPT2, ZFX, ZNF395, GPSM3, SMG6, ITPR3, VGLL4, RAP1B, CD37, ZNF800, CUEDC2, ANKRD9, ZBTB14, USP32, FES, VAMP4, NFAT5, FKRP, AVPI1, SLC35G1, KIAA0319L, C17orf75, GTF2A2, LLGL1,
GGNBP2, SLC35A1, ARV1, IKBKE, C8orf82, CAMK1D, PTPN11, FAAH, THAP2, GRHL1, OTULIN, PLXNA1, KCTD21, UEVLD, QSER1, UCK2, TEX10, MYEF2, NCAPH2, RHEBL1, C8G, NKIRAS1, MIR345, PTK2B, KLF1,
GRIN2D, CMIP, LCK, ABI1, MTA2, KRIT1, XBP1, INPPL1, ABHD10, DNAAF5, B4GALT5, VPS25, TMEM245, MMP17, SPMIP4, AMH, PGAM5, ATP8B2, TMX2, MLLT10, ATAT1, MXD3, ACHE, PCNX2, WARS1,
SHANK3, DNAJC22, ACADSB, ITPK1, SAP30L, GAB2, SLC39A14, FAM241B, MBIP, MRPL47, DNAJC21, IL11RA, NAPA, LOC101928991, KLHL17, RAB5IF, OAS3, ASIC4, CIAO2A, SRP72, LZTS2, SLC35F5, ZSCAN2, UBQLN4, SOS1,
ATP9B, GFPT2, TFAM, DUSP1, VPS11, TBCC, GRSF1, INPP5A, FBXO11, FOXN2, DIAPH1, FDXACB1, MARCHF7, KDM5B, STAG2, YPEL5, NAAA, MXI1, RCSD1, SOCS1, PAFAH1B1, HLA-G, CASK, GPR162, GADD45G,
HBP1, LAMC1, PPP4R4, EPB41, UBAC1, FN3K, YPEL3, MIDEAS, PMVK, ARL6IP4, SLC12A4, LPCAT3, CHST12, B3GNT3, NDUFB5, PLK3, EXT1, MYOZ1, SEZ6L2, LONP1, ASB3, ATN1, NIBAN2, RCOR1, HID1,
LRRC24, TAF4, METTL25B, EIF1, SETD5, TNFSF9, SF3A1, ARID2, TXNDC12, CASP6, IKZF5, YPEL2, MED12, ADGRE5, AMZ2, GRK2, ST3GAL4, HIPK2, ATXN10, DXO, CSNK1G1, RRP9, ATXN7, CCNY, TRAP1,
TMC6, TSR1, ASB1, SCARNA17, DCAF10, AIRE, NDOR1, DYRK1A, CIC, C1orf52, COPS7A, APLP2, CCDC85C, PPP2R2D, MAN1A1, ATG2B, DCAF11, USP9X, CAT, ADAM10, DBNDD2, DNAJC14, RHOA, AGK, MOB4,
PCSK7, ACY3, SLC25A17, PRKACB, GPSM1, FCHSD2, FBXO21, ZDHHC4, DDR1, VAV1, KCNN1, NRAS, PTPN12, DOCK4, FOXRED1, MOGS, RNF5, RTF2, OXCT1, DSCR8, MIGA1, POLR2H, SLC39A13, TSKU, HOXC10,
FCHO1, MXRA8, CUTA, PAK1IP1, CALR, MIDN, FAM114A2, HNRNPD, TGFB3, SKIC8, NAA40, DENND1C, PHF13, DUSP16, CORO2A, EHD2, OGFOD3, SPTB, GTF2H5, RAI1, OXSM, ANKIB1, TNFRSF1A, OTUD7B, CASTOR2,
NUPR1, ABHD16A, UGP2, MAP1LC3B, CDKL5, ATF5, BUD13, TMEM220, DNPEP, OTUD1, ZFP36L1, FKBP4, FADD, GPT2, EIF4E2, TNNI2, RGL2, FYTTD1, BAP1, CMTM4, DRAM2, LSM2, NTHL1, AFF1, ATP7A,
FAM168A, POFUT1, WBP4, CBFB, WIZ, UBE2D1, ZNF821, CLN6, FBXW5, SP3, ATP2B1, ZNF362, KLHDC8B, OSBPL7, ALG13, HEXD, DNMT3L, PITPNM1, TENT4A, DNMT3A, TICAM1, RBM12, GEMIN7, RNF166, SENP3,
FNDC5, ISG20L2, PIAS1, ANKRD13D, PI4KA, SYP, SMG8, ABHD14B, BCAR1, ABI2, STYX, TAS1R1, RHOT2, TTC13, HELZ, PIAS3, ZNF668, RIPK2, POU2F1, NUAK1, OPA1, TBC1D22B, SOCS3, KEL, SIK1,
OSBPL3, PWWP3B, TOB2, PIGL, MGAT4B, GPBP1L1, KDM3B, ZBTB4, RABGGTA, TMEM25, MRC1, BRWD1, B3GLCT, KCNJ10, YRDC, ITPKC, ZFAND3, PTER, DEGS1, UBQLN2, PGK1, FFAR1, PSMG1, SLC27A4, ARID1B,
CUL5, RTN4, ZNF276, PPM1B, COMMD2, VPS37A, PRKAG1, MORC4, JUND, C2orf69, RTN2, C2CD2L, HEY2, PHLDA3, FAM174C, COPS5, STK3, CYLD, AGTPBP1, SLC4A8, MALT1, GAPDH, RASGRP4, AGAP3, PDCD5,
STC2, CAMTA2, ALDOA, DLEU2, ARHGAP9, NUDT18, INHBE, TULP3, STX6, P4HA2, CERS4, MFAP3, SEMA4D, ABCG4, PABIR1, NEURL1B, AFTPH, KCNH6, CLCF1, MRNIP, FBXO36, BCL2L2, NPM3, KDM1A, NAB1,
PPP2R3A, BMI1, AKAP8L, TSFM, SLC39A7, AP4S1, SH3RF1, SLC25A16, MEMO1, BPTF, RTN4RL1, PTOV1, XK, ASPHD1, CAMKK1, LMAN1, ATP6V1A, PEAR1, RFFL, ASAH1, TNRC6A, PRRG1, DLG4, CTSZ, NCK2,
BCL3, PDIA6, TRIP13, XIAP, MYL6, TMEM203, USP16, NECAP2, LAPTM5, SNN, MALSU1, HIPK1, RXRB, PLAG1, GABBR1, IRF2, PPP2R2A, KPNB1, KLHL7, USP45, GGCX, PCNX3, NACC1, ZNF768, IL27RA,
ABHD17C, FAM193B, ACTL6B, DHX32, ELP4, BBX, NUP133, EDC4, PARK7, ZMIZ2, PPM1J, RABGAP1L, DKK4, FOS, SOCS5, ARRB1, VTA1, ZNF316, SHISA5, ZFTA, SPPL3, SLC6A3, MIR149, RAB3IP, ABHD14A,
SECISBP2L, SBNO1, CPT2, CSF3, RRAGC, PET100, DCUN1D3, WNK4, DCP1A, PDP2, RPGRIP1L, C8orf33, FASTK, NF1, ALPL, SPON2, ZYX, CFDP1, CTDSP1, FAM8A1, F2, TRAPPC5, ERF, ZNF787, TSLIG3A,
CCDC157, SMAD7, CYP2W1, PLEC, RIGI, SMIM14, EPB41L2, OPN3, ATXN7L2, TMEM164, TLK2, ABCD1, CYRIB, EIF4A1, PAIP1, TTC17, STK24, HLA-E, HPCA, AGO2, SMIM13, TRIM62, ZNF598, TMEM69, CCNE2,
LRP6, CEP350, CDIP1, SYVN1, FTL, EP300, EXOC6B, MTSS2, MGAT1, LMO4, GEM, MKRN2, SWI5, DYNC1LI1, ATP7B, RAP2B, NCOR2, STRADB, ANKRD13B, ZNF236, ZNF76, PIK3R3, AEBP2, RASAL1, PLXNC1,
CSNK2A2, CAMKV, NXPE3, PGRMC1, EEF1A1, BRD1, MAPT, ORC4, PPP1R12A, NCDN, ARFIP2, AHCYL1, CDK2AP1, ITGB1, EMC6, MIR129-1, MEIS2, CRTC1, PGPEP1, SUSD6, ALG11, SERTAD1, TGFA, CENPE, PDGFRB,
TAF11, SF3B6, PELP1, ATP1A1, R3HDM4, PHLPP1, SAMD14, POLR2K, MINPP1, MSL2, CHD9, YWHAB, CHRM5, HLF, TAF5, TNIK, NCKAP5L, MYADM, MED26, PATZ1, HSD17B7, TCTA, NGRN, DAP3, PSKH1,
DDX51, N4BP3, ZCCHC24, STOML2, RHBDF2, MAN2B2, SOCS6, CELF5, BCL9, ASS1, SVBP, CSDE1, IPO9, MORF4L1, NELFB, GPHN, CACNA1G, ZNF629, MEX3A, MICU2, TMBIM4, CHKA, SHF, TM2D2, PDK2,
SEMA4C, CPSF6, ZBTB18, LINS1, HOXB13, ANKRD33B, ZBTB2, INMT, ADAM9, RGS19, PLCD3, UBE2G1, GSTCD, PIP4K2A, RHPN2, RCC2, MBNL3, TOPORS, VANGL2, FRMD6, RAPGEF1, ZNF780A, PPP1R37, SMYD1, MBP,
POGK, SARNP, DR1, CCNO, LEMD2, CSK, LDB1, GSS, RNF214, SPTAN1, MTMR1, TOMM22, CLIP2, SEPTIN2, RAP2C, KMT2C, MRPL17, IRS2, POC1B, BRPF1, FNIP2, ERGIC1, BPNT2, FAM20B, ATP5MC3,
TMEM138, RCHY1, KLHL2, RNF126, NKIRAS2, SCRT1, TRIP4, GLYCTK, ZMYND11, SLC2A3, TMEM170B, P2RX1, UBL3, LEKR1, COXFA4L2, SMAD5, KDM5C, NFX1, USP34, WDR6, ABLIM3, GOLGA2, SPI1, DENND1A, ELK4,
GNG5, GRAMD1A, KLF10, DHX40, JAK1, UBE2Q1, CBS, FGFR3, RMC1, RGCC, UBE2Z, USF3, AP5M1, TFR2, MPZL1, FAM53B, SETD1A, MIR148A, ZNF280D, WWC2, RHBDD2, FANK1, PBRM1, OMA1, SENP7,
ZNF646, CD99L2, IL4, FGF11, RPP14, SPRED1, SNRNP27, TSC1, ZNF219, SLC12A6, NOC4L, EMG1, CCDC71, HSD11B2, EDF1, KMT2A, NDUFB11, DPP7, HP1BP3, ATP1B2, PPFIBP1, USP30, LCORL, MIR3960, ISY1,
TUT4, FOSB, SMO, ETV3, PODXL, DAXX, DOCK7, SGSM2, KISS1R, NTF4, ANO8, SAR1B, MC3R, GGN, INKA1, RPP21, ZNF729, USP12, GALT, CNST, LGALS4, PDPR, PLEKHO2, PSMA7, CCND2,
PTCH1, HS6ST1, BTF3L4, NR4A2, SMARCA2, URAD, GSN, MAFF, GLS2, TAX1BP3, UBE2V1, MLLT1, NRROS, NUF2, USP24, ACSF3, PXK, CRISP2, SLC7A5, PLBD2, METTL14, BAHD1, APLP1, SLC52A3, RNF215,
CIDEB, ZC3H12C, HSPE1, DDX5, SLC43A1, ZNF384, TAPT1, PRR12, RAD23B, BCDIN3D, USP46, CPPED1, SLC2A5, SEMA6B, PICALM, HIBCH, AP2A2, HSCB, GUCD1, PITPNC1, HEATR5A, RABEP1, PKD1, MOB3B, CENATAC,
PIP5K1B, HPS5, GLIS2, ABCA3, MEIS1, ADNP, DENND4B, ANKRD17, RALGPS2, SNTB2, ADCY9, NINL, ELF1, ASB16, POLK, AGRN, TSC22D4, TUFT1, HOXD12, GADD45B, SNX21, GM2A, EPN2, LGALS1, SHQ1,
MTARC2, CD248, NUB1, UBTF, GUSB, TGFBR1, SERTAD2, SPIRE2, EGR1, LPIN1, PGRMC2, AGO1, WASL, CLSTN3, ZNF277, PDIA3, INTS12, AGPAT1, FGFRL1, KIDINS220, PJA1, DPY19L4, UBE2A, HSD17B4, FKBP1A,
TNRC6C, RASAL2, PTP4A2, DCAF5, ACVR1B, SFMBT1, ABCC5, REST, TBCD, NEURL4, BLOC1S6, FMC1, CRY2, TREML2, RAB18, SBK1, FOXO3, RPS6KA3, ENHO, CREBL2, PRKCE, PXYLP1, VSIR, EIF3H, CLU,
MOSPD1, TULP4, ACAP1, PACS1, MARK4, ATXN2, GTPBP2, FAR1, D2HGDH, TCP11L2, TMEM63B, TRIM44, CDADC1, SLC25A15, WBP1L, TYROBP, SOX12, SAMD1, PPARA, NDUFAF1, EGR3, NAA80, INTS6L, CBR1, NFE2L2,
TMC8, PSIP1, PFDN2, SLC41A1, STIM2, GSE1, USH1G, MLF2, PIGZ, BCORL1, RAC1, CACUL1, TRIP12, ARHGDIG, CSPP1, PPP1CC, SLC11A2, ABCA2, EFNB1, C17orf58, DGKZ, GDF15, ZFP41, CBL, ATRN,
KANSL1L, SPRED3, TAL1, ZBTB7A, DLG1, MAP3K11, HMCES, ZNF667, TMA16, HACE1, SCYL3, RBM10, SLC44A1, IFT81, AKTIP, PRKRIP1, SCAF11, YAE1, ATP8A1, KLF13, MTA3, WAC, COTL1, KIF21B, ADCY7,
VCL, MACF1, NTMT1, PHF7, LRP5, KLF3, UCHL5, WAPL, PDLIM5, HIP1R, RMDN3, PROCA1, BCL2L1, DIPK1A, SLC18A2, VPS29, USP14, SELENOO, TFB2M, GPR157, AARS2, UBASH3B, DDIT4, LONP2, ARRDC3,
RAD9B, GATAD1, DOCK11, PACSIN1, CERT1, ACSF2, DMWD, THRAP3, PIAS4, FOXP4, GDA, SUCLG2, VSIG10, PTMA, FBXO38, NHLRC3, ERLIN1, ADD1, ATP11A, C3orf18, SELPLG, KRAS, FAM241A, TRAPPC8, RRBP1,
UBE3B, SEPTIN1, POLR1D, RASA4, LDHA, FEM1C, RBL2, CRTC2, LRCH4, KIF7, RPL15, LMF2, VAMP2, DIPK2A, MARCHF9, FBXO10, SLC35B2, PHF21A, HBS1L, ARFGEF2, USO1, PRRC2B, GNA13, ITGB7, AKNA,
SEC13, KANK3, POGZ, ITPKA, CRKL, POU2F2, FBXO6, MRPS24, LRP11, DNAJA2, XYLT1, NDE1, OCM, ZNHIT6, STRN, CAPZA2, RARA, WIF1, MAFA, TAB3, SH3BP5, PHB2, TPPP, OGA, AIMP1,
CAMK2N2, TOM1L1, CELF3, STAT5A, OTUB1, KLHDC10, FOXD2, SYNGR1, ACAA2, CTF1, RIPOR3, ATP1B3, GRAP2, SIN3A, NFKBIA, POGLUT2, USP19, ADAMTSL5, RWDD3, C1QBP, CD55, LONRF1, BICDL1, RAB1A, BCAT2,
HCRTR1, ITGA5, NEMP1, PIM1, CATSPERZ, CHCHD7, RAP1A, ACTB, RALGPS1, CDC50A, FBF1, SMAD6, RAB35, GRN, RAPGEF3, UBE2W, DNAJC7, PTPN9, NFIC, DIABLO, NOD2, GIPC1, SOCS2, AGFG1, AGTRAP,
TAOK1, UBA3, BTAF1, CORO1C, NDUFA1, SSH1, FBXO2, CHSY1, PDCD11, MAZ, RBP2, PHF2, ANTKMT, IFITM3, BCL7C, PSMB11, TRIM33, RNF38, GPT, GRM4, ZFHX3, ARHGAP30, ZFC3H1, PHLDB3, TXLNB,
NOL4L, ZMYM2, NAIP, AP3B1, GLI1, RELB, DCAF6, GABARAPL2, PHLDA1, CAPN1, TRIM39, ENOPH1, RALA, SMIM7, HECTD4, ACBD6, SLC38A12, LARP1, STAT6, ILRUN, MSL1, WDFY3, TFEB, EIF1AX, CEP120,
IFRD2, SCAP, PWP1, HPS4, RAD17, MIR2861, SDCCAG8, SLC25A5, WDR25, YTHDF3, PPIF, BRD9, SMYD5, ZMYM5, ZBTB39, GSKIP, CDK9, BPI, ZDHHC18, CERCAM, CCNH, KLHL22, SNX9, METTL25, PHIP,
ATP5MK, MGST3, ZBTB7B, EIF4H, ACVR2B, NRTN, MNT, SRSF9, ZNF664, SOAT1, NDRG1, COL5A3, HDGF, KIAA2013, TGFB1, NCBP3, SMOX, VEGFB, LATS1, SOCS7, LIMD2, CLUH, PLS3, CTXN1, PROSER1,
FUT7, AIP, COIL, CARHSP1, PTEN, KPNA6, TBC1D10C, GATA1, ZNRF3, FNIP1, PTPN23, GATD1, TCHP, UBE2E1, SF3B4, PDRG1, YIPF5, RYK, TMEM94, KLF11, LRRC1, RAB12, BBS5, SLC2A1, MPC2,
GOLGA1, ACTG1, BCL2L11, CPNE1, RPS27L, NAT9, DDI2, ANTXR1, LTB, PLEKHH3, MIER3, C1R, PCSK4, PTPRJ, TRIB3, UBE2Q2, THAP3, MEF2A, ZC2HC1A, EDA, ATAD1, KPNA4, B4GALT7, HAPSTR1, POLR1B,
OGFRL1, NDRG2, BRD3, BCL11A, ERFE, UNC13A, DNAJA1, SEPTIN6, FBXL13, ANKRD46, CHD3, TMEM120B, ANKS1A, C3orf80, SPATA1, LTBR, EEIG1, GPBP1, VPS9D1, SHOX2, MED13L, NR3C2, SUMO2, PTPRE, SYAP1,
SLC22A15, FBXL20, MBD3, NIT1, ARHGAP45, ZMYM3, SNAP29, SLC8B1, MTRES1, EPN1, VPS37B, ABHD11, EIF3E, IFNAR1, SS18L2, PADI2, PAWR, SYDE2, CACNB3, PABPC4, UBE2N, CMTM8, EIF4G3, TWF1, ERLIN2,
PI16, MFN2, ARHGEF1, PALS2, LYST, CELF1, MEX3D, SRRD, KMT2B, TRAPPC9, PCNX1, NDUFS2, SS18L1, VMA21, CHRM4, TMEM217, BTBD7, STK35, CNOT2, GGT7, HEBP1, ARHGAP33, ZDHHC9, DRC10, IL4I1,
BCAP31, DNMBP, PEX14, ECPAS, SEC62, APPL2, PIM3, MSRB2, CCNG2, GOLGA3, ACBD4, TRIAP1, DNTTIP2, CTU2, KCNH2, CTBP1, MTF1, EFNA1, PTMS, JUNB, ERBB3, PTPRA, CORO1A, C1S, PIK3R1,
PPP2CB, MLLT6, STRN4, OPA3, SLC34A3, MSI2, KAT8, KCTD10, PPFIA3, TLNRD1, BICDL2, USP7, HNRNPDL, FAM193A, GFUS, ST3GAL5, ZNF275, ZEB1, NLGN2, SCARB2, FZD5, ZNF341, FBXO28, EHBP1L1, EBF4,
KAT6A, FAM78A, TSC2, PIGP, GALNT4, GPC4, MEF2D, SSBP2, ZHX3, PALS1, COMTD1, BTBD2, GNB1, PPP1R12C, PLCG1, CCDC88A, ATAD2B, ZBTB26, XAB2, PRRC2A, OGDHL, PKLR, CEP41, WIPF2, RAB4B,
ACER3, SERAC1, ZC3H7B, XRN1, CREBBP, TPCN1, ZNF512B, CCSAP, DVL3, TSPAN13, TWSG1, ARL8A, SMARCD1, CAMSAP1, KLF7, BRPF3, TMEM185A, AGO3, PARP11, UQCC5, PLXND1, AQP11, NABP2, LHFPL5, C1QTNF6,
BMPR1A, DUS3L, ADRM1, NONO, USP11, CTNNB1, SLC67A1, CBX6, FXYD5, ADAMTS10, PTGIR, ANKRD52, AHNAK, TBX15, VIRMA, NSFL1C, SH2B3, ZNF496, ADGRV1, C11orf68, CUL3, ACSS1, EXO1, NPDC1, REV1,
PBX3, TRPC4AP, TRIM3, BBC3, LTC4S, INSR, TCAIM, MCMBP, LAGE3, NFKB2, DOCK8, TTC28, SIRT1, ZNF786, HYCC1, REPS1, ZNF703, MBD5, ABTB1, TBL1XR1, LDLRAP1, RPS16, CHMP7, TRAPPC10, CARMIL3,
BZW1, ABCE1, COPS7B, FAM171A2, MBD2, SH3GLB1, MSH5, AP1G1, ST3GAL1, NXT2, LYRM1, NECTIN2, C11orf86, MOV10, GTF2H1, FPGS, KDM2A, TRMU, SLC25A29, REEP6, HSDL2, FOXJ3, LURAP1, MBOAT2, LZTFL1,
TMEM70, AMPD2, CCDC59, SKI, ZNF579, MARVELD1, ANGEL1, CDK17, IRF1, ATXN7L3, NENF, RC3H1, HIC2, INAFM1, PLP2, SIX2, WDR75, HDAC5, ORMDL2, CA5B, ANXA2, NRXN2, PIGQ, WDR11, CUX1,
DCBLD2, MRPS33, TMED2, PPM1E, USP31, AQP1, CDC42BPG, PARP3, RPP25, HCN3, AKT1, SNX6, TMEM278, CLK3, POMP, MYCBP2, HDAC11, CFAP68, SPRED2, KDM6B, CAP2, C1QL4, SYNJ2, MEX3B, PKNOX1,
LYL1, BSDC1, FAF1, CHPF, CCDC102A, VAPA, KCNH4, RGS11, NR2F6, ZNF385A, SREBF1, DCAF17, VPS18, CRIP2, CHAC2, ARMC10, PXN, CLIC1, SYNCRIP, PUM2, TRMT1, RPE, PPP1CA, ZSWIM6, RASGRP2,
EIF1B, UNC13D, AFF4, COPS8, DENND2D, CARM1, SMARCE1, RABGAP1, SRPRA, ZRSR2, GIT1, MFNG, KCTD3, MKLN1, PEA15, YY1, PPP3CA, KNSTRN, TGIF2, HNRNPLL, PPP1R14A, UBA52, ABAT, TFE3, SKIL,
TMEM240, L1CAM, CHRNB2, ABL2, PELI3, FBXW7, VPS8, HSP90AB1, CEP95, HIVEP1, CAPN5, COL9A2, NUP62, PHGDH, TRABD, ENO2, HELZ2, MARCKSL1, TMEM134, BHLHE40, ZBTB12, SRR, PPARGC1B, RYBP, HPCAL1,
HEG1, WASHC1, EFEMP2, RUFY2, ITPRIPL2, AKT2, USP42, RNF2, DIP2B, THAP6, TEX19, ERLEC1, HNRNPF, PCBP4, SSX2IP, LRRC8D, CD44, MLLT3, JADE2, DLL4, MAP3K10, TMPO, MAN2A2, STAG1, TBCK,
ERP29, TCP11, CHEK2, SPRYD3, TTC3, TMBIM6, RMND5A, STBD1, EHMT2, TPT1, SNRPD3, GTPBP3, TIPARP, MAPK1IP1L, DUSP7, FAF2, ANKRD40, FADS3, NUMBL, EXOC5, DVL1, TIMM10B, UAP1L1, SNX29, RHOT1,
CCDC17, C19orf12, TMEM44, BIVM, L3MBTL3, PRELID2, ARID1A, NCEH1, UBR3, YWHAG, REV3L, AIFM1, ARL14EP, PSMA6, AHDC1, NR2F1, DBP, NGLY1, SFT2D1, ASRGL1, SLC39A11, MTSS1, METTL9, NOL9, HSPD1,
NR2C2, PRPF40B, TMEM116, CCDC92, GRPEL1, NAA50, RB1CC1, RAB43, PLPP2, RGS12, CDC25B, CGN, SNX1, SLC30A1, IRF2BPL, ARHGAP39, GPS1, VPS37D, STAT5B, GTPBP6, EVA1B, MMP11, PDPK1, SDC3, MAPK7,
SYT11, SCRT2, LRCH3, PLAGL2, E2F3, MOB2, CATSPERD, MIR762, CCDC88C, RAB3D, ATG101, SIPA1L1, SAP30, TRERF1, SLC45A3

Set: MAZ_MEL cell line_mm9_1
